GO term: 1-acylglycerophosphoethanolamine O-acyltransferase activity
Species: Canis lupus familiaris
Database: Gene Ontology annotations
Description: Catalysis of the reaction: a 1-acyl-sn-glycero-3-phosphoethanolamine + an acyl-CoA = a 1,2-diacyl-sn-glycero-3-phosphoethanolamine + CoA.
Identifier: GO:0106262
Parent terms: is a acyltransferase activity, transferring groups other than amino-acyl groups
Aspect: molecular function
Evidence codes: IEA electronic annotation

Genes annotated directly (1):
- LPCAT3 (lysophosphatidylcholine acyltransferase 3): enables, IEA
